Organism: Sus scrofa
Source: Gene Ontology annotations
Aspect: biological process
Evidence codes: IBA biological aspect of ancestor; IEA electronic annotation

Genes annotated directly (3):
- SLC30A2 (solute carrier family 30 member 2): involved in, IBA
- SLC30A3 (solute carrier family 30 member 3): involved in, IBA
- SLC30A8 (solute carrier family 30 member 8): involved in, IBA

Genes annotated directly: involved in, IEA (4):
HAAO HVCN1 PAM ZACN

Further genes annotated to more specific terms (15):
A0A287AI89, GLRA1, GLRA2, LOC102166944, MT-2B, MT1A, MT1C, MT1D, MT1E, MT1F, MT2B, MT3, MT4, MTF1, ZNF658

GO term: response to zinc ion
Any process that results in a change in state or activity of a cell or an organism (in terms of movement, secretion, enzyme production, gene expression, etc.) as a result of a zinc ion stimulus.
Identifier: GO:0010043
Synonyms: response to zinc
Parent terms: is a response to metal ion
Child terms with annotated genes: cellular response to zinc ion (16)
